regulation of DNA-templated transcription (GO:0006355)
Rattus norvegicus, miEAA, GO Annotations indirect mature

microRNAs (43):
- rno-miR-350
- rno-miR-7a-5p
- rno-miR-208a-3p
- rno-miR-203a-3p
- rno-miR-27b-3p
- rno-miR-107-3p
- rno-miR-18a-5p
- rno-miR-93-5p
- rno-miR-433-3p
- rno-miR-182
- rno-miR-132-3p
- rno-miR-145-5p
- rno-miR-30c-5p
- rno-miR-31a-5p
- rno-let-7a-5p
- rno-miR-146a-5p
- rno-miR-34a-5p
- rno-miR-212-3p
- rno-miR-27a-5p
- rno-miR-363-3p
- rno-miR-23b-5p
- rno-miR-27a-3p
- rno-miR-181a-5p
- rno-miR-206-3p
- rno-miR-17-5p
- rno-miR-30b-5p
- rno-miR-146b-5p
- rno-miR-24-3p
- rno-miR-98-5p
- rno-miR-29a-3p
- rno-miR-30a-5p
- rno-miR-124-3p
- rno-miR-9a-5p
- rno-miR-7b
- rno-miR-21-5p
- rno-miR-96-5p
- rno-miR-135a-5p
- rno-miR-19b-3p
- rno-let-7d-3p
- rno-miR-1-3p
- rno-miR-208b-3p
- rno-miR-103-3p
- rno-miR-133a-5p
